# syndactyly type 8

Organism: Mus musculus
Source: Alliance of Genome Resources disease annotations
Evidence codes: IEA electronic annotation

A syndactyly characterized by isolated fusion of the fourth and fifth metacarpals that has material basis in hemizygous or homozygous mutation in the FGF16 gene on chromosome Xq21.1.

Associated genes (1):
- Fgf16 (fibroblast growth factor 16): implicated via orthology, IEA based on FGF16 (Hsa)

Identifier: DOID:0111813
Synonyms: fusion of metacarpals 4 and 5; Metacarpal 4 5 Fusion; MF4
Parent terms: is a X-linked recessive disease; is a syndactyly; is a Congenital Hand Deformities
